Phenotype: Sertoli cell
Species: Danio rerio
Database: ZFIN single-gene phenotypes, by affected structure or process
Description: A supporting cell projecting inward from the basement membrane of seminiferous tubules. They surround and nourish the developing male germ cells and secrete androgen binding protein. Their tight junctions with the spermatogonia and spermatocytes provide a blood-testis barrier.
Identifier: ZFA:0009133
Synonyms: Sertoli cells
Parent terms: is a anatomical entity; is a barrier cell; part of spermatogenic cyst
Aspect: zebrafish anatomy

Genes whose perturbation gives this phenotype (10):
- amh (anti-Mullerian hormone): (disorganized) amh<b1375/b1375> (AB) ZDB-PUB-190811-4
- cyp11a1.2 (cytochrome P450 family 11 subfamily A member 1, tandem duplicate 2): (increased amount) cyp11a1.2<ihb317/ihb317> (AB) ZDB-PUB-211222-9; (absent) cyp11a1.2<ihb317/ihb317> (AB) ZDB-PUB-211222-9
- fgf24 (fibroblast growth factor 24): (absent) fgf24<uc47/uc47>; uc02Tg; uc46Tg ZDB-PUB-170906-1
- gsdf (gonadal somatic cell derived factor): (increased amount) gsdf<b1279/b1279> ZDB-PUB-170901-4
- imo: (apoptotic) imo<t30312/t30312> ZDB-PUB-110602-17
- insl3 (insulin like 3): (apoptotic) insl3<uua1/uua1> ZDB-PUB-210217-6
- nr5a1a (nuclear receptor subfamily 5, group A, member 1a): (decreased distribution) nr5a1a<b1388/b1388> ZDB-PUB-210317-11
- prmt5 (protein arginine methyltransferase 5): (present) prmt5<ihb1994/ihb1994> (AB) ZDB-PUB-190920-3; (increased amount) prmt5<ihb1994/ihb1994> (AB) ZDB-PUB-190920-3
- rbm46 (RNA binding motif protein 46): (decreased amount) rbm46<zf3601/zf3601> ZDB-PUB-210202-22
- vip (vasoactive intestinal peptide): (absent) vip<zf3996/zf3996> (TU) ZDB-PUB-240711-5
